Organism: Homo sapiens
Source: Enrichr library Rare Diseases GeneRIF ARCHS4 Predictions
Set type: genes associated with a disease
Resource: https://www.ncbi.nlm.nih.gov/gene/about-generif

Genes (200):
ABCC1, ACTN1, ACTN4, ADAM9, ADGRF4, AHNAK2, ANKRD52, ANXA8, ANXA8L1, APH1A, ATP13A3, B4GALT1, BMP1, CALML3, CALML5, CALR, CAPN2, CAPNS2, CAST, CAVIN1, CD151, CD44, CDC42BPB, CEBPB, CERS3,
CHPF2, CKAP4, CLCA2, CLDN1, CLTB, CNOT12, COL16A1, COL17A1, CSTA, CTSB, CTSL, CYP26B1, DRAM1, DSC3, DSE, DSG3, DSP, EHD2, EHD4, EIF4G1, EVC, EXT1, EXT2, F3, FKBP10,
FLII, FLNA, FLNB, FN1, FNDC3B, FOSL2, FRMD6, FSCN1, FSTL3, GALNT2, GANAB, GJB2, GJB3, GJB4, GJB5, GNG12, GPC1, GPR107, GPR87, HDLBP, HEG1, HR, IER3, IFFO2, IL20RB,
IRF6, ITGA2, ITGA3, ITGB1, ITGB5, ITPKC, ITPR3, JUP, KCTD11, KIFC3, KIRREL1, KLK5, KRT14, KRT16, KRT17, KRT5, KRT6A, KRT6B, KRT75, KRTDAP, LAD1, LAMB1, LAMB3, LAMC1, LAMC2,
LAMP1, LASP1, LGALS1, LGALS7B, LMNA, LOXL2, LRP10, LRRC59, LYPD3, MAFK, MAP3K6, MAPKAPK2, MICALL1, MINK1, MMP14, MOGS, MRC2, MSC, MYH9, MYO1C, MYO1E, MYOF, NDST1, NECTIN1, NFE2L1,
NFKB2, NIBAN2, NOMO1, NT5E, P4HB, PALM2AKAP2, PDCD1LG2, PERP, PI4K2A, PKM, PKP1, PKP3, PLAU, PLOD1, PLXNA1, PLXNB2, PNLIPRP3, PPARD, PVR, PXDC1, RAB11FIP5, RAB35, RARG, RNF145, RRBP1,
S100A11, SACK1G, SBNO2, SDC1, SDC4, SDF4, SEC61A1, SERINC2, SERPINB5, SFN, SH3PXD2A, SHB, SHC1, SLC12A4, SLC16A3, SLC39A13, SLC39A7, SLC4A2, SLURP1, SNX33, SPHK1, SQOR, SQSTM1, SRC, SRXN1,
STEAP3, SUPT6H, SURF4, SZRD1, TBC1D2, TFE3, TGFBI, TMBIM1, TMED9, TMEM63B, TNFRSF12A, TNIP1, TNS3, TP63, TPD52L2, TPM4, TRIM29, TRIO, TRIP10, TUBB6, UBE2Z, WDR1, YKT6, ZC3H12A, ZDHHC5

Set: Amyloidosis primary cutaneous
